Disease: autosomal dominant dyskeratosis congenita 2
Species: Xenopus laevis
Database: Alliance of Genome Resources disease annotations
Description: A dyskeratosis congenita that has material basis in an autosomal dominant mutation of the TERT gene on chromosome 5p15.33.
Identifier: DOID:0070016
Synonyms: DKCA2
Parent terms: is a Autosomal Dominant Dyskeratosis Congenita
Evidence codes: IEA electronic annotation

Associated genes (1):
- tert.L (telomerase reverse transcriptase L homeolog): implicated via orthology, IEA based on TERT (Hsa)
